Organism: Macaca mulatta
Source: Gene Ontology annotations
Aspect: biological process
Evidence codes: IBA biological aspect of ancestor; IEA electronic annotation

Genes annotated directly (2):
- LDLRAD4 (low density lipoprotein receptor class A domain containing 4): involved in, IEA; IBA
- SKIL (SKI like proto-oncogene): involved in, IEA; IBA

Genes annotated directly: involved in, IEA (40):
ADAM17, ADAMTSL2, ASPN, BAMBI, CD109, EID2, EMILIN1, FBN1, FBN2, FKBP1A, GDF15, HTRA3, IL17RD, INTS9, LEMD3, NKX2-1, OVOL2, PDPK1, PIN1, PPM1A, PRDM16, SIRT1, SKOR2, SMAD6, SMAD7,
SMURF1, SMURF2, SNX6, SPRED1, SPRED2, SPRY1, SPRY2, STRAP, USP15, VASN, VEPH1, WFIKKN1, WFIKKN2, ZBTB7A, ZNF451

Genes annotated directly: involved in, IBA; IEA (5):
BCL9L, CILP, FAM89B, PMEPA1, SKI

GO term: negative regulation of transforming growth factor beta receptor signaling pathway
Any process that stops, prevents, or reduces the frequency, rate or extent of any TGF-beta receptor signaling pathway.
Identifier: GO:0030512
Synonyms: down regulation of transforming growth factor beta receptor signaling pathway; down-regulation of transforming growth factor beta receptor signaling pathway; downregulation of transforming growth factor beta receptor signaling pathway; negative regulation of TGF-beta receptor signaling pathway; negative regulation of TGFbeta receptor signaling pathway; negative regulation of transforming growth factor beta receptor signalling pathway
Parent terms: is a regulation of transforming growth factor beta receptor signaling pathway; is a negative regulation of transmembrane receptor protein serine/threonine kinase signaling pathway
Regulates: negatively regulates transforming growth factor beta receptor signaling pathway
